ARMC2 (Homo sapiens): relations recorded in curated interaction databases

ARMC2 interacts with HNRNPL (BioGRID) [PMID 28611215]; IGHG1 (IntAct) [PMID 15174051]; NDUFA9 (IntAct/BioGRID) [PMID 30021884]; PTEN (BioGRID) [PMID 30631154]; PYCARD (IntAct/BioGRID) [PMID 24407287].